GO term: spermine synthase activity
Species: Drosophila melanogaster
Database: Gene Ontology annotations
Description: Catalysis of the reaction: S-adenosylmethioninamine + spermidine = 5'-methylthioadenosine + spermine.
Identifier: GO:0016768
Parent terms: is a transferase activity, transferring alkyl or aryl (other than methyl) groups
Aspect: molecular function
Evidence codes: IBA biological aspect of ancestor; IEA electronic annotation; IMP mutant phenotype

Genes annotated directly (1):
- Sms (Spermine synthase): enables, IMP PMID:29097652; IEA; IBA
